retinal disease
Danio rerio, Alliance of Genome Resources disease annotations

An eye disease that is located in the retina.

Identifier: DOID:5679
Synonyms: retinal diseases; RETINAL DISORDER; RETINAL DISORDERS
Parent terms: is a eye disease
Child terms with annotated genes: bradyopsia (4); Aland Island eye disease (2); bestrophinopathy (1); Bietti crystalline corneoretinal dystrophy (2); cone dystrophy (7); foveal hypoplasia 1 (2); foveal hypoplasia 2 (2); retinal dystrophy with leukodystrophy (2); retinal arterial tortuosity (1); distal arthrogryposis type 5 (2); fundus albipunctatus (9); hypertensive retinopathy (6); retinopathy of prematurity (51); Leber congenital amaurosis (67); retinal vascular disease (242); retinitis (23); retinal detachment (28); nerve fibre bundle defect (1); retinal edema (15); retinal degeneration (457); night blindness (27); Retinal Hemorrhage (1); Microcephaly and Chorioretinopathy (3); Retinal Neoplasms (10); Retinal Dysplasia (1); neovascular inflammatory vitreoretinopathy (22)
Further genes annotated only to more specific terms: 691
Evidence codes: IEA electronic annotation

Associated genes (74):
- epha2a (eph receptor A2 a): implicated via orthology, IEA based on Epha2 (Rno)
- glula (glutamate-ammonia ligase (glutamine synthase) a): marker via orthology, IEA based on Glul (Rno)
- plcb4b (phospholipase C, beta 4b): implicated via orthology, IEA based on norpA (Dme)
- ppt1 (palmitoyl-protein thioesterase 1 (ceroid-lipofuscinosis, neuronal 1, infantile)): implicated via orthology, IEA based on Ppt1 (Dme)
- opn4b (opsin 4b): implicated via orthology, IEA based on ninaE (Dme)
- casp3a (caspase 3, apoptosis-related cysteine peptidase a): marker via orthology, IEA based on Casp3 (Rno)
- lrp1ab (low density lipoprotein receptor-related protein 1Ab): marker via orthology, IEA based on Lrp1 (Rno)
- hgfb (hepatocyte growth factor b): implicated via orthology, IEA based on HGF (Hsa) | marker via orthology, IEA based on Hgf (Rno)
- bcl2a (BCL2 apoptosis regulator a): implicated via orthology, IEA based on Bcl2 (Rno)
- hgfa (hepatocyte growth factor a): implicated via orthology, IEA based on HGF (Hsa)
- cept1b (choline/ethanolamine phosphotransferase 1b): implicated via orthology, IEA based on bbc (Dme)
- stat3 (signal transducer and activator of transcription 3 (acute-phase response factor)): implicated via orthology, IEA based on Stat3 (Rno)
- ptger4a (prostaglandin E receptor 4 (subtype EP4) a): marker via orthology, IEA based on Ptger4 (Rno)
- hmox1a (heme oxygenase 1a): marker via orthology, IEA based on Hmox1 (Rno)
- ptger1b (prostaglandin E receptor 1b (subtype EP1)): marker via orthology, IEA based on Ptger1 (Rno)
- apoea (apolipoprotein Ea): implicated via orthology, IEA based on APOE (Hsa)
- ccl38.6 (chemokine (C-C motif) ligand 38, duplicate 6): implicated via orthology, IEA based on Ccl2 (Rno)
- zgc:153993 (zgc:153993): marker via orthology, IEA based on Bax (Rno)
- opn4a (opsin 4a (melanopsin)): implicated via orthology, IEA based on ninaE (Dme)
- hmgb1a (high mobility group box 1a): implicated via orthology, IEA based on Hmgb1 (Rno)
- serpinf1 (serpin peptidase inhibitor, clade F (alpha-2 antiplasmin, pigment epithelium derived factor), member 1): implicated via orthology, IEA based on SERPINF1 (Hsa)
- plcb4a (phospholipase C, beta 4a): implicated via orthology, IEA based on norpA (Dme)
- crb1 (crumbs cell polarity complex component 1): implicated via orthology, IEA based on crb (Dme)
- ptger2a (prostaglandin E receptor 2a (subtype EP2)): implicated via orthology, IEA based on Ptger2 (Rno)
- hmgb1b (high mobility group box 1b): implicated via orthology, IEA based on Hmgb1 (Rno)
- pisd (phosphatidylserine decarboxylase): implicated via orthology, IEA based on Pisd (Dme)
- ren (renin): implicated via orthology, IEA based on Ren (Rno)
- opn4xb (opsin 4xb): implicated via orthology, IEA based on ninaE (Dme)
- badb (BCL2 associated agonist of cell death b): implicated via orthology, IEA based on Bad (Rno)
- baxa (BCL2 associated X, apoptosis regulator a): marker via orthology, IEA based on Bax (Rno)
- casp7 (caspase 7, apoptosis-related cysteine peptidase): marker via orthology, IEA based on Casp7 (Rno)
- bcl2l1 (BCL2 like 1): marker via orthology, IEA based on Bcl2l1 (Rno)
- apoeb (apolipoprotein Eb): implicated via orthology, IEA based on APOE (Hsa)
- opn4xa (opsin 4xa): implicated via orthology, IEA based on ninaE (Dme)
- chpt1 (choline phosphotransferase 1): implicated via orthology, IEA based on bbc (Dme)
- casp3b (caspase 3, apoptosis-related cysteine peptidase b): marker via orthology, IEA based on Casp3 (Rno)
- il1b (interleukin 1, beta): marker via orthology, IEA based on Il1b (Rno)
- lpar1 (lysophosphatidic acid receptor 1): marker via orthology, IEA based on Lpar1 (Rno)
- vegfab (vascular endothelial growth factor Ab): implicated via orthology, IEA based on Vegfa (Rno)
- il10 (interleukin 10): marker via orthology, IEA based on IL10 (Hsa)
- prph2a (peripherin 2a (retinal degeneration, slow)): marker via orthology, IEA based on Prph2 (Rno)
- map2k4a (mitogen-activated protein kinase kinase 4a): marker via orthology, IEA based on Map2k4 (Rno)
- dusp1 (dual specificity phosphatase 1): implicated via orthology, IEA based on Dusp1 (Rno)
- bada (BCL2 associated agonist of cell death a): implicated via orthology, IEA based on Bad (Rno)
- grk1a (G protein-coupled receptor kinase 1 a): marker via orthology, IEA based on Grk1 (Rno)
- fxn (frataxin): implicated via orthology, IEA based on FXN (Hsa)
- rnf2 (ring finger protein 2): marker via orthology, IEA based on Rnf2 (Rno)
- il6 (interleukin 6 (interferon, beta 2)): marker via orthology, IEA based on Il6 (Rno)
- serpine1 (serpin peptidase inhibitor, clade E (nexin, plasminogen activator inhibitor type 1), member 1): marker via orthology, IEA based on SERPINE1 (Hsa)
- uchl1 (ubiquitin carboxyl-terminal esterase L1 (ubiquitin thiolesterase)): marker via orthology, IEA based on Uchl1 (Rno)
- clu (clusterin): marker via orthology, IEA based on Clu (Rno)
- ccl35.2 (chemokine (C-C motif) ligand 35, duplicate 2): implicated via orthology, IEA based on Ccl2 (Rno)
- ptger1a (prostaglandin E receptor 1a (subtype EP1)): marker via orthology, IEA based on Ptger1 (Rno)
- sod2 (superoxide dismutase 2, mitochondrial): marker via orthology, IEA based on Sod2 (Rno) | implicated via orthology, IEA based on SOD2 (Hsa)
- opa1 (OPA1 mitochondrial dynamin like GTPase): marker via orthology, IEA based on Opa1 (Rno)
- ccl38.1 (chemokine (C-C motif) ligand 38, duplicate 1): implicated via orthology, IEA based on Ccl2 (Rno)
- apaf1 (apoptotic peptidase activating factor 1): implicated via orthology, IEA based on Apaf1 (Rno)
- tnfa (tumor necrosis factor a (TNF superfamily, member 2)): implicated via orthology, IEA based on Tnf (Rno)
- cat (catalase): marker via orthology, IEA based on Cat (Rno)
- lrp1aa (low density lipoprotein receptor-related protein 1Aa): marker via orthology, IEA based on Lrp1 (Rno)
- hspb1 (heat shock protein family B (small) member 1): implicated via orthology, IEA based on Hspb1 (Rno)
- si:ch73-208g10.1 (si:ch73-208g10.1): implicated via orthology, IEA based on Icam1 (Rno)
- ptger1c (prostaglandin E receptor 1c (subtype EP1)): marker via orthology, IEA based on Ptger1 (Rno)
- crb2b (crumbs cell polarity complex component 2b): implicated via orthology, IEA based on crb (Dme)
- glulb (glutamate-ammonia ligase (glutamine synthase) b): marker via orthology, IEA based on Glul (Rno)
- prph2b (peripherin 2b (retinal degeneration, slow)): marker via orthology, IEA based on Prph2 (Rno)
- icam3 (intercellular adhesion molecule 3): implicated via orthology, IEA based on Icam1 (Rno)
- bdnf (brain derived neurotrophic factor): implicated via orthology, IEA based on BDNF (Hsa)
- vegfaa (vascular endothelial growth factor Aa): implicated via orthology, IEA based on Vegfa (Rno)
- crb2a (crumbs cell polarity complex component 2a): implicated via orthology, IEA based on crb (Dme)
- map2k4b (mitogen-activated protein kinase kinase 4b): marker via orthology, IEA based on Map2k4 (Rno)
- fgf2 (fibroblast growth factor 2): marker via orthology, IEA based on Fgf2 (Rno) | implicated via orthology, IEA based on FGF2 (Hsa)
- m17 (IL-6 subfamily cytokine M17): implicated via orthology, IEA based on Cntf (Rno)
- gfap (glial fibrillary acidic protein): marker via orthology, IEA based on Gfap (Rno)
